Organism: Homo sapiens
Source: CellMarker 2.0
Tissue: Skin
Condition: normal

Marker genes (6):
- IRF5 (interferon regulatory factor 5): experiment (PMID 31421124)
- FLG2 (filaggrin 2): experiment (PMID 33069728)
- TNPO3 (transportin 3): experiment (PMID 31421124)
- IGHM (immunoglobulin heavy constant mu): experiment (PMID 33069728)
- HRNR (hornerin): experiment (PMID 33069728)
- FLG (filaggrin): experiment (PMID 33069728)

Cell type: Normal cell, Skin
Papers: An Allele-Specific Functional SNP Associated with Two Systemic Autoimmune Diseases Modulates IRF5 Expression by Long-Range Chromatin Loop Formation. The Journal of investigative dermatology 2019 (PMID 31421124) | Exome-Wide Association Analysis Suggests LRP2BP as a Susceptibility Gene for Endothelial Injury in Systemic Sclerosis in the Han Chinese Population. The Journal of investigative dermatology 2020 (PMID 33069728)
